Organism: Mus musculus
Source: Gene Ontology annotations
Aspect: biological process
Evidence codes: ISO sequence orthology

Genes annotated directly: involved in, ISO (4):
Cdc25a, Gpbar1, Hdac6, Mtor

GO term: positive regulation of cholangiocyte proliferation
Any process that activates or increases the frequency, rate or extent of cholangiocyte proliferation.
Identifier: GO:1904056
Synonyms: positive regulation of hepatoblast proliferation; up regulation of cholangiocyte proliferation; up regulation of hepatoblast proliferation; up-regulation of cholangiocyte proliferation; up-regulation of hepatoblast proliferation; upregulation of cholangiocyte proliferation
Parent terms: is a positive regulation of epithelial cell proliferation; is a regulation of cholangiocyte proliferation
Regulates: positively regulates cholangiocyte proliferation
